# RUVBL1

Organism: Homo sapiens
Source: miEAA, miRTarBase mature

microRNAs (3):
hsa-miR-26b-5p, hsa-miR-197-3p, hsa-miR-193b-3p
